microRNA set: negative regulation of protein localization to endosome (GO:1905667)
Species: Homo sapiens
Database: miEAA, GO Annotations indirect mature

microRNAs (13):
hsa-miR-192-5p, hsa-miR-204-5p, hsa-miR-297, hsa-miR-3149, hsa-miR-3663-3p, hsa-miR-4274, hsa-miR-4521, hsa-miR-556-5p, hsa-miR-651-3p, hsa-miR-675-3p, hsa-miR-6828-5p, hsa-miR-6865-3p, hsa-miR-6871-3p
